EGR2 (early growth response 2) (part 3 of 7)
Homo sapiens, UniBind robust binding sites

Method: ChIP-seq peaks with a well-placed motif match, within 1000 bases of a transcription start site; from most of the collection's experiments

Genes with a site, most supported first, continued:
ENSG00000289453 MAP2K3 KCNJ12 AC068418.1 LINC02693 ENSG00000291022 UBBP4 LOC124903956 WSB1 MIR4522 ENSG00000266771 NOS2 LYRM9 ENSG00000266202 NLK TMEM97 TNFAIP1 IFT20 SARM1 SLC46A1 AC015917.2 SLC13A2 FOXN1 PIGS ALDOC
BLTP2 SUPT6H SDF2 PROCA1 RAB34 TLCD1 AC010761.6 TRAF4 AC010761.2 FAM222B ENSG00000264138 ERAL1 FLOT2 AC024267.6 DHRS13 PHF12 SEZ6 PIPOX MYO18A TAOK1 AC068025.1 MIR4523 GIT1 ANKRD13B SSH2
AC023389.1 EFCAB5 NSRP1 AC104984.2 hsa-mir-423 MIR423 MIR3184 BLMH AC011840.3 ENSG00000279431 AC005562.1 ENSG00000248121 ENSG00000290395 AC127024.2 ENSG00000264538 ENSG00000290928 CRLF3 ENSG00000264148 ENSG00000266865 LOC107984974 NF1 MIR4733HG RAB11FIP4 ENSG00000278977 COPRS
UTP6 LRRC37B ENSG00000264300 RHOT1 LNCMB1 RHBDL3 ENSG00000287506 ZNF207 MIR632 PSMD11 AC079336.1 AC079336.4 ENSG00000279781 MYO1D MYO1D-DT ASIC2 CCL1 LIG3 RFFL NLE1 ENSG00000266981 AC022706.1 SLFN11 SLFN13 ENSG00000267321
PEX12 AP2B1 RASL10B MMP28 TAF15 AC015849.2 RDM1 CCL3-AS1 LOC105371749 PIGW MYO19 GGNBP2 DHRS11 MRM1 AC243830.2 ENSG00000275613 AATF ACACA DUSP14 ENSG00000289110 SYNRG AC243585.2 AC243571.2 DDX52 NPEPPSP1
MRPL45 SOCS7 ARHGAP23 LOC101929494 SRCIN1 EPOP ENSG00000279119 CISD3 PCGF2 PSMB3 PIP4K2B CWC25 MIR4727 RPL23 SNORA21 RDM1P5 PLXDC1 CACNB1 RPL19 STAC2 FBXL20 AC005288.1 NEUROD2 PPP1R1B STARD3
PNMT ERBB2 PGAP3 GRB7 IKZF3 ORMDL3 LRRC3C AC090844.2 GSDMA PSMD3 SNORD124 MED24 THRA NR1D1 MSL1 CASC3 RAPGEFL1 MIR6867 WIPF2 RARA CCR7 KRT10 LOC100505782 AC019349.1 KRT13
KRT15 KRT19 KRT9 KRT14 KRT16 ENSG00000278954 EIF1 HAP1 JUP P3H4 FKBP10 NT5C3B ACLY CNP NKIRAS2 DNAJC7 ZNF385C C17orf113 KAT2A KCNH4 STAT5B STAT3 ATP6V0A1 NAGLU ENSG00000266929
HSD17B1-AS1 MLX PSMC3IP AC067852.5 TUBG1 RETREG3 TUBG2 AC100793.2 ENSG00000267765 EZH1 WNK4 BECN1 PSME3 MIR6781 PTGES3L-AARSD1 RUNDC1 PTGES3L VAT1 RND2 BRCA1 NBR2 LINC00910 ENSG00000288909 ARL4D ETV4
MEOX1 WHSC1L2P SOST DUSP3 MPP3 CD300LG MPP2 ENSG00000261514 PYY TMEM101 LSM12 G6PC3 TMUB2 ASB16-AS1 ATXN7L3 UBTF RUNDC3A ENSG00000267750 FAM171A2 GPATCH8 FZD2 CCDC43 ENSG00000279879 DBF4B ADAM11
GJC1 EFTUD2 DNAAF19 NMT1 DCAKD MIR6784 HEXIM1 AC142472.1 HEXIM2 ENSG00000224505 HEXIM2-AS2 FMNL1-AS1 ENSG00000233483 ENSG00000267278 MAP3K14 ENSG00000267446 ARHGAP27 ENSG00000291175 LINC02210 LINC02210-CRHR1 CRHR1 SPPL2C MAPT KANSL1 KANSL1-AS1
ENSG00000262539 ENSG00000261575 WNT3 WNT9B RPRML ENSG00000291209 ENSG00000262879 CDC27 ITGB3 ENSG00000259753 AC068234.3 EFCAB13 ENSG00000263293 NPEPPS KPNB1 TBKBP1 TBX21 LRRC46 MRPL10 SCRN2 SP6 SP2 ENSG00000264920 NFE2L1 NFE2L1-DT
CBX1 SNX11 HOXB-AS1 HOXB-AS3 ENSG00000239552 HOXB4 HOXB3 HOXB7 HOXB8 HOXB9 ENSG00000244649 LINC03057 HOXB13 TTLL6 CALCOCO2 ATP5MC1 UBE2Z ENSG00000248278 SNF8 ENSG00000289021 PHOSPHO1 FLJ40194 ZNF652 ZNF652-AS1 AC091180.5
RPL21P124 PHB1 NGFR ENSG00000279036 NGFR-AS1 NXPH3 FAM117A KAT7 AC027801.3 DLX3 ITGA3 PICART1 PDK2 ENSG00000250282 H1-9P SGCA ENSG00000249406 TMEM92 XYLT2 MRPL27 EME1 LRRC59 ENSG00000253102 RSAD1 SPATA20
CACNA1G LOC101927253 ANKRD40 LUC7L3 TOB1 TOB1-AS1 SPAG9 NME1-NME2 NME1 NME2 MBTD1 UTP18 CA10 TOM1L1 COX11 STXBP4 HLF MMD PCTP DGKE C17orf67 TRIM25 AC015912.3 COIL AKAP1
AKAP1-DT MSI2 ENSG00000279555 ENSG00000279281 ENSG00000280028 MRPS23 CUEDC1 VEZF1 ENSG00000280233 ENSG00000285930 DYNLL2 DYNLL2-DT OR4D1 MKS1 LPO LOC105371841 TSPOAP1 MIR142HG TSPOAP1-AS1 SUPT4H1 MTMR4 ENSG00000289147 SEPTIN4 ENSG00000290039 RAD51C
TEX14 IGBP1C PPM1E TRIM37 LOC124904039 SKA2 YPEL2 MIR4729 DHX40 CLTC AC091271.1 VMP1 PTRH2 RNFT1 RNFT1-DT HEATR6 ENSG00000267416 WFDC21P LOC100996660 AC025048.7 USP32 APPBP2 ENSG00000259349 PPM1D BCAS3
ENSG00000267280 BRIP1 INTS2 MED13 ENSG00000289293 MRC2 LOC107985020 MARCHF10 MARCHF10-DT TANC2 AC005972.3 ENSG00000272383 CYB561 ACE DCAF7 ENSG00000288894 MAP3K3 LIMD2 STRADA CCDC47 DDX42 SMARCD2 TCAM1P GH2 CSHL1
AC127029.2 PRR29 PRR29-AS1 ERN1 ENSG00000289957 TEX2 POLG2 DDX5 CEP95 SMURF2 ARHGAP27P1-BPTFP1-KPNA2P3 MIR6080 LRRC37A3 ENSG00000272346 ENSG00000280299 AMZ2P1 GNA13 RGS9 AXIN2 CEP112 PRKCA CACNG4 ENSG00000289877 AC005544.1 HELZ
ENSG00000266473 AC007448.5 PSMD12 NOL11 BPTF C17orf58 KPNA2 ENSG00000237854 LOC124904048 ENSG00000291214 AMZ2 AC005332.4 ENSG00000290793 AC005332.1 SLC16A6 ARSG AC007780.1 PRKAR1A FAM20A LINC01482 PRO1804 ABCA5 KCNJ2 KCNJ2-AS1 ENSG00000228639
LINC01152 SOX9 ENSG00000227036 LINC02003 AC007639.1 SLC39A11 SSTR2 ENSG00000264860 COG1 VCF1 MTNAP1 RPL38 GPRC5C CD300A CD300H AC064805.1 NAT9 SLC38A12 FDXR HID1 CDR2L KCTD2 ATP5PD ARMC7 NT5C
ENSG00000279035 NUP85 MRPS7 GGA3 MIF4GD MIF4GD-DT GRB2 ENSG00000265342 TMEM94 CASKIN2 TSEN54 LLGL2 SMIM5 RECQL5 SAP30BP ITGB4 GALK1 H3-3B UNC13D WBP2 AC087289.5 TRIM47 TRIM65 AC087289.2 MRPL38
FBF1 ACOX1 TEN1 TEN1-CDK3 EVPL SRP68 EXOC7 FOXJ1 RNF157-AS1 PRPSAP1 SPHK1 AANAT UBE2O RHBDF2 PRCD ST6GALNAC2 LOC105274304 MXRA7 AC005837.4 JMJD6 METTL23 MFSD11 SRSF2 MIR636 AC016168.4
LOC105371899 ENSG00000280122 SNHG20 SEC14L1 SCARNA16 MIR6516 SEPTIN9 SEPTIN9-DT LOC112268198 AC111170.2 LOC400622 ENSG00000267506 TNRC6C TMC6 SYNGR2 TK1 AFMID BIRC5 TMEM235 ENSG00000279886 ENSG00000267676 LINC01993 ENSG00000267737 SOCS3 SOCS3-DT
USP36 TIMP2 CEP295NL AC100788.1 CANT1 C1QTNF1 RBFOX3 CBX2 CBX8 AC100791.2 ENSG00000262772 CBX4 AC100791.3 TBC1D16 CCDC40 EIF4A3 ENSG00000279259 SLC26A11 SGSH RNF213 AC120024.1 NPTX1 ENSG00000290024 AC127496.4 ENSG00000280351
BAIAP2 PVALEF AC027601.3 CEP131 SLC38A10 RENO1 AC110285.5 ENSG00000289913 ENSG00000279692 ACTG1 AC139149.1 NPLOC4 TSPAN10 CCDC137 OXLD1 HGS ARL16 SLC25A10 MCRIP1 ARHGDIA ANAPC11 ALYREF NPB PCYT2 SIRT7
MAFG MILIP ENSG00000263585 ASPSCR1 LRRC45 CENPX RAC3 DCXR DCXR-DT DUS1L FASN AC129510.1 CCDC57 SLC16A3 MIR6787 AC132938.1 CYBC1 AC132938.6 NARF NARF-AS2 ENSG00000266445 WDR45B FN3KRP ENSG00000263063 TBCD
QTGAL METRNL THOC1 ENSG00000263884 YES1 AP000894.4 ENSG00000266575 ENSG00000265179 AP000894.3 NDC80 METTL4 SMCHD1 CBX3P2 ENSG00000289061 LPIN2 MYL12A AP005329.3 MYL12B MYL12-AS1 TGIF1 AP002478.2 AP005203.1 LINC00667 ENSG00000264575 AP001496.2
ZBTB14 EPB41L3 TMEM200C LOC121725015 AP001021.3 L3MBTL4-AS1 ARHGAP28 ENSG00000266441 LAMA1 PTPRM LOC124904242 ENSG00000266149 RAB12 MTCL1 NDUFV2 ENSG00000265257 ENSG00000288939 TWSG1 TWSG1-DT AP001033.3 RALBP1 PPP4R1 ENSG00000263627 VAPA APCDD1
NAPG AP001120.5 LOC107985122 AP005264.1 AFG3L2 PRELID3A ENSG00000267199 PSMG2 PTPN2 SEH1L ENSG00000266969 LDLRAD4 ENSG00000267239 ENSG00000279275 LDLRAD4-AS1 LDLRAD4-AS3 RNMT MIMS1 ANKRD20A5P CYP4F35P ENSG00000266522 ROCK1 GREB1L ABHD3 GATA6
GATA6-AS1 AC027449.1 CABLES1 SLC35D4 RMC1 NPC1 ANKRD29 LAMA3 TTC39C OSBPL1A SS18 TAF4B KCTD1 AQP4-AS1 CDH2 LOC105372045 DSC3 DSG2 TRAPPC8 AC009831.1 RNF125 ENSG00000263917 RNF138 ENSG00000265008 GAREM1
LOC112268208 KLHL14 CCDC178 ASXL3 ENSG00000267642 NOL4 DTNA MAPRE2 ZSCAN30 ZNF271P AC011815.1 ZNF24 RMP24 ENSG00000278986 RPRD1A ELP2 SLC39A6 ENSG00000288917 MOCOS COSMOC FHOD3 LOC105372068 LOC124904288 KC6 PIK3C3
SETBP1 SETBP1-DT ENSG00000288545 SIGLEC15 ATP5F1A HAUS1 ARK2N ARK2C LOXHD1 ST8SIA5 ST8SIA5-DT PIAS2 KATNAL2 SMAD2 ZBTB7C ENSG00000286583 ENSG00000279250 SMAD7 ENSG00000266905 LIPG MYO5B CFAP53 MBD1 MAPK4 AC012433.2
SMAD4 ENSG00000289868 MEX3C MBD2 POLI ENSG00000277324 C18orf54 STARD6 RAB27B CCDC68 TCF4 LOC105372126 TXNL1 WDR7 ONECUT2 FECH NARS1 ATP8B1-AS1 ATP8B1 NEDD4L MALT1 MALT1-AS1 LINC01926 ENSG00000224367 SEC11C
LMAN1 CCBE1 AC010776.2 PMAIP1 RNF152 RELCH PIGN ZCCHC2 AC064801.1 PHLPP1 BCL2 KDSR KDSR-DT VPS4B SERPINB8 LOC105372165 CDH7 TMX3 RTTN LOC105372180 SOCS6 TIMM21 FBXO15 CYB5A AC090398.2
CNDP2 ZNF407 ZNF407-AS1 PTGR3 ENSG00000264116 ZNF516-AS1 ENSG00000266256 ENSG00000266844 ENSG00000279811 ENSG00000278330 MBP GALR1 ATP9B AC125437.1 NFATC1 ENSG00000286186 ENSG00000267409 CTDP1 SLC66A2 AC114341.2 TXNL4A RBFA AC090360.1 ADNP2 PARD6G-AS1
PARD6G ENSG00000282339 ENSG00000282508 SPMAP2 AC010641.2 C2CD4C SHC2 MADCAM1 CDC34 GZMM BSG FGF22 RNF126 FSTL3 PTBP1 PRTN3 CFD R3HDM4 KISS1R GRIN3B AC004528.1 TMEM259 CNN2 ARHGAP45 POLR2E
CBARP ENSG00000267778 CIRBP FAM174C ENSG00000248015 GAMT DAZAP1 RPS15 C19orf25 REEP6 PCSK4 PLK5 AC027307.1 ADAMTSL5 MBD3 UQCR11 ENSG00000267059 TCF3 AC005256.1 ONECUT3 ATP8B3 ENSG00000267125 AC012615.4 KLF16 AC012615.5
ABHD17A SCAMP4 CSNK1G2 CSNK1G2-AS1 MKNK2 IZUMO4 MOB3A AP3D1 DOT1L DOT1L-AS1 MIR6789 PLEKHJ1 SF3A2 LINGO3 AC104530.1 LINC01775 RNU6-993P ENSG00000105694 AC006538.3 DIRAS1 THOP1 ZNF555 ZNF57 AC119403.1 ZNF77
TLE6 TLE2 AC005944.1 TLE5 NFIC SMIM44 DOHH ENSG00000267436 MFSD12 AC005786.2 ENSG00000266959 ENSG00000279590 TBXA2R CACTIN-AS1 CACTIN AC004637.1 PIP5K1C TJP3 AC005954.2 MRPL54 RAX2 ENSG00000267148 MATK ENSG00000266989 NMRK2
DAPK3 EEF2 PIAS4 ZBTB7A MAP2K2 EBI3 YJU2 ENSG00000280247 SHD FSD1 MPND ENSG00000267938 UBXN6 PLIN4 PLIN5 SEMA6B TIPE1 AC005339.1 MYDGF DPP9-AS1 DPP9 MIR7-3HG ENSG00000290068 PLIN3 UHRF1
KDM4B LOC105372253 PTPRS SAFB2 SAFB RPL36 HSD11B1L MICOS13 NRTN ENSG00000289543 RANBP3 RANBP3-DT RFX2 ENSG00000267299 ENSG00000284490 CLPP AC011491.3 KHSRP SLC25A41 SLC25A23 TUBB4A TNFSF14 TRIP10 GPR108 SH2D3A
VAV1 ZNF557 MBD3L3 INSR ARHGEF18 ENSG00000267852 PEX11G ENSG00000267952 PNPLA6 MIR6792 STXBP2 AC008763.1 TRAPPC5 FCER2 EVI5L PRR36 LRRC8E SNAPC2 CTXN1 ENSG00000269139 TIMM44 AC010336.8 ELAVL1 ENSG00000289255 FBN3
CERS4 AC022146.2 KANK3 ANGPTL4 RAB11B MIR4999 RAB11B-AS1 HNRNPM ENSG00000279827 ZNF414 ADAMTS10 NFILZ ZNF558 AC008734.1 MBD3L1 AC008734.2 ZNF699 ZNF559 ZNF559-ZNF177 ZNF426 ZNF426-DT ZNF121 ZNF561 ZNF561-AS1 ZNF562
ENSG00000196605 PIN1 PIN1-DT OLFM2 AC008742.1 ANGPTL6 PPAN PPAN-P2RY11 DNMT1 MIR4322 MRPL4 AC011511.3 ICAM5 ENSG00000167807 FDX2 RAVER1 AC114271.1 ICAM3 TYK2 PDE4A AC011461.1 KEAP1 S1PR5 KRI1 CDKN2D
SLC44A2 ILF3 QTRT1 DNM2 MIR638 MIR6793 TMED1 C19orf38 CARM1 YIPF2 TIMM29 SPC24 KANK2 DOCK6 RAB3D CCDC159 PLPPR2 RGL3 PRKCSH ODAD3 MIR7974 ZNF653 ENSG00000267477 ENSG00000213303 ECSIT
ELOF1 ACP5 ZNF627 ZNF441 ZNF700 ENSG00000267179 ZNF433-AS1 ZNF433 ENSG00000213297 ZNF625 ZNF136 ZNF799 ENSG00000268744 ZNF443 ENSG00000268870 ENSG00000196826 ZNF564 ZNF791 ZNF490 MAN2B1 WDR83 DHPS ENSG00000285589 TNPO2 BEST2
HOOK2 JUNB PRDX2 THSD8 RTBDN MAST1 DNASE2 AC020934.2 GCDH FARSA CALR DAND5 NFIX NACC1 ENSG00000267512 ENSG00000267598 CACNA1A MRI1 C19orf53 AC008686.1 ZSWIM4 RN7SL619P ENSG00000267519 BRME1 CC2D1A
DCAF15 PODNL1 RFX1 AC022098.4 IL27RA AC022098.2 PALM3 MISP3 MIR1199 ENSG00000141858 PRKACA ASF1B ADGRL1-AS1 AC011509.3 ENSG00000266913 ADGRE5 PKN1 PTGER1 GIPC1 DNAJB1 TECR MIR639 ADGRE3 ZNF333 SLC1A6
SYDE1 HACL2 NOTCH3 BRD4 LOC124904643 AKAP8 AC005785.1 AKAP8L WIZ CYP4F22 CYP4F3 CYP4F2 TPM4 ENSG00000279198 RAB8A CIB3 KLF2-DT KLF2 ENSG00000290070 C19orf44 CALR3 SLC35E1 LOC105372295 AC008764.7 ENSG00000279977
MED26 ENSG00000141979 TMEM38A SMIM7 ENSG00000268790 AC008737.3 SIN3B F2RL3 CPAMD8 MYO9B HAUS8 USE1 OCEL1 ABHD8 MRPL34 DDA1 ANO8 GTPBP3 MVB12A AC010319.3 TMEM221 PGLS PGLS-DT NIBAN3 COLGALT1
MAP1S B3GNT3 SLC5A5 ENSG00000279617 CCDC124 KCNN1 ARRDC2 MAST3 IL12RB1 IFI30 AC005759.1 PDE4C IQCN JUND MIR3188 PGPEP1 GDF15 MIR3189 ISYNA1 ELL FKBP8 UBA52 REX1BD CRLF1 TMEM59L
KLHL26 CRTC1 GDF1 CERS1 COPE DDX49 HOMER3 ENSG00000269019 SUGP2 ARMC6 SLC25A42 ENSG00000288837 ENSG00000213999 ENSG00000064489 RFXANK BORCS8 NR2C2AP SUGP1 MAU2 GATAD2A CILP2 PBX4 LPAR2 GMIP ZNF101
ENSG00000274033 ZNF43 AC006504.7 RNA5SP470 ENSG00000267014 LOC124904682 AC007786.4 POP4 C19orf12 ENSG00000289030 CCNE1 URI1 ZNF536 AC005597.1 ENSG00000267760 TSHZ3 ENSG00000267662 ZNF507 DPY19L3 DPY19L3-DT ANKRD27 RGS9BP NUDT19 ENSG00000267475 TDRD12
AC008736.2 RHPN2 GPATCH1 WDR88 AC008738.1 ENSG00000289378 CEBPA CEBPA-DT PEPD CHST8 KCTD15 LSM14A GARRE1 AC010504.1 GPI PDCD2L UBA2 LOC124904695 WTIP ZNF302 SCGB2B2 ENSG00000279329 ZNF181 AC020910.5 ZNF599
ENSG00000271109 ZNF30 ENSG00000270876 ZNF792 SCN1B FXYD3 LGI4 FXYD5 LSR ENSG00000288942 MAG ENSG00000289845 MIR5196 DMKN TMEM147 TMEM147-AS1 AD000090.1 ATP4A ETV2 UPK1A ENSG00000226510 KMT2B U2AF1L4 ENSG00000188223 PSENEN
ENSG00000267120 PROSER3 TEX14BP PRODH2 NPHS1 APLP1 NFKBID ENSG00000280194 SDHAF1 SYNE4 ALKBH6 ENSG00000248101 LOC101927572 POLR2I ENSG00000279504 CAPNS1 AD001527.1 ZNF146 ZNF565 LINC00665 ZFP14 ZFP82 AC092295.1 ZNF260 ZNF382
ZNF461 ZNF567 ENSG00000225975 ZNF850 ZNF850-DT ZNF790-AS1 ZNF790 ZNF345 ENSG00000291239 ZNF829 ZNF568 ZNF420 AC010632.1 ZNF383 LINC01535 ZNF875 ZNF570 ZNF569 ZNF793 ZNF793-AS1 ZNF540 ZNF571 ZFP30 ZNF607 ENSG00000267552
SIPA1L3 WDR87 DPF1 ENSG00000267748 YIF1B KCNK6 AC005625.1 PSMD8 AC005789.1 TSLIG3C MAP4K1-AS1 ACTN4 ENSG00000267375 CAPN12 LGALS7B HNRNPL AC011455.1 RINL CCER2 ENSG00000269547 FBXO17 AC011455.6 FBXO27 ACP7 PAK4
SYCN ENSG00000268510 IFNL1 LRFN1 GMFG SAMD4B AC011445.2 PAF1 MED29 ENSG00000288919 RPS16 SUPT5H TIMM50 EID2 LGALS17A LGALS14 DYRK1B FBL PSMC4 ZNF546 MAP3K10 CCNP AKT2 PLD3 C19orf47
PRX SERTAD1 AC010271.2 BLVRB SPTBN4 SHKBP1 NUMBL COQ8B SNRPA ACTMAP EGLN2 AC008537.2 AXL HNRNPUL1 CCDC97 LOC105372401 TGFB1 TMEM91 ENSG00000255730 EXOSC5 B3GNT8 AC243967.3 LYPD4 RPS19 ERFL
RABAC1 ZNF574 GRIK5 ENSG00000289115 DEDD2 ZNF526 GSK3A ENSG00000279539 CIC PAFAH1B3 PRR19 TMEM145 MEGF8 ENSG00000213904 PHLDB3 ZNF575 ETHE1 XRCC1 PINLYP L34079.3 ZNF576 IRGQ SRRM5 ZNF428 CADM4
PLAUR SMG9 ZNF45 ZNF155 ZNF224 ZNF234 ENSG00000289428 ZNF235 ENSG00000267173 ZNF285 ZNF180 PVR CEACAM16-AS1 MIR8085 BCAM APOE APOC1 APOC1P1 ENSG00000224916 APOC4 APOC2 CLPTM1 RELB CLASRP PPP1R37
ENSG00000267348 NKPD1 KLC3 ERCC2 PPP1R13L ERCC1 FOSB RTN2 PPM1N VASP OPA3 EML2 MIR330 QPCTL SNRPD2 ENSG00000279407 ENSG00000267395 DMWD RSPH6A SYMPK FOXA3 IRF2BP1 MYPOP NANOS2 NOVA2
CCDC61 IGFL4 LOC93429 ENSG00000269637 PPP5C CCDC8 AC093503.2 PTGIR DACT3 DACT3-AS1 PRKD2 FKRP SLC1A5 NPAS1 SAE1 BBC3 CCDC9 AC008532.1 DHX34 ENSG00000288827 AC073548.2 SLC8A2 ENSG00000279861 NAPA BICRA
BICRA-AS2 EHD2 SELENOW SULT2A1 BSPH1 ELSPBP1 LIG1 ZSWIM9 AC011466.1 ODAD1 SYNGR4 TMEM143 KDELR1 GRIN2D LMTK3 SULT2B1 SACK1E SPHK2 RPL18 DBP CA11 MAMSTR IZUMO1 BCAT2 HSD17B14
PLEKHA4 AC026803.1 DHDH FTL GYS1 RUVBL2 LHB SAXO3 SNRNP70 LIN7B PPFIA3 C19orf73 AC011450.1 ENSG00000268157 DKKL1 PTH2 GFY PIH1D1 ALDH16A1 FLT3LG ENSG00000273189 RPL13A RPS11 MIR150 COX6CP7
PRRG2 NOSIP RRAS BCL2L12 IRF3 PRMT1 CPT1C AP2A1 MIR6799 LOC105372435 PTOV1 PTOV1-AS1 ENSG00000269352 PNKP TBC1D17 AKT1S1 MIR4750 IL4I1 ATF5 NUP62 LOC124904802 VRK3 ZNF473 ZNF473CR ZNF473-AS1
ENSG00000287001 MYH14 KCNC3 NR1H2 ENSG00000142539 MYBPC2 GARIN5A EMC10 JOSD2 LRRC4B SYT3 SHANK1 C19orf48P TMEM277P KLK1 LOC105372441 KLK2 ENSG00000269495 KLK6 AC011483.1 KLK8 KLK10 KLK12 KLK13 KLK14
CTU1 VSIG10L CLDND2 ENSG00000269403 NKG7 ENSG00000268889 SIGLEC10 ENSG00000269388 LINC01530 SPACA6 ZNF577 ZNF649-AS1 ZNF649 ZNF613 ZNF432 AC011468.5 ZNF841 ZNF616 PPP2R1A ZNF836 ENSG00000267827 AC010320.1 ZNF480 AC010320.3 ZNF610
ZNF808 ZNF83 LOC122539214 ZNF611 ZNF28 ZNF321P ZNF816 ZNF816-ZNF321P ZNF160 ZNF765 ZNF761 TPM3P9 ZNF331 MYADM ENSG00000228323 PRKCG CACNG8 NDUFA3 OSCAR CNOT3 MBOAT7 TSEN34 RPS9 ENSG00000224579 AC245052.7
ENSG00000237955 LENG8 LENG8-AS1 CDC42EP5 ENSG00000267265 GP6 EPS8L1 TNNT1 TNNI3 DNAAF3 LOC124904795 SYT5 AC010327.5 AC010327.7 MIR6802 PPP6R1 HSPBP1 BRSK1 KMT5C AC020922.4 COX6B2 TMEM190 UBE2S SHISA7 ISOC2
ENSG00000279063 ZNF628 ENSG00000269859 SSC5D SBK2 ZNF524 FIZ1 ZNF865 ZNF784 ZNF580 CCDC106 U2AF2 EPN1 AC008735.2 ZNF787 ZNF444 ZSCAN5A ZSCAN5A-AS1 AC006116.9 ZNF542P ZNF582 ZNF582-DT ZNF667-AS1 ZNF667 ZFP28
ZFP28-DT ZNF470 ZNF470-DT ZNF71 ZIM2-AS1 ZNF264 ZNF805 ZNF460 ZNF460-AS1 ZNF749 ZNF549 ZNF416 ZNF211 ZNF671 ZNF417 ENSG00000269476 ZSCAN18 ZNF329 LOC124904784 ZNF274 ZNF8-ERVK3-1 ZNF8-DT ZNF8 ERVK3-1 ZSCAN22
LOC105372480 A1BG-AS1 A1BG ZNF497 ENSG00000268230 ENSG00000269054 ZNF837 RNF225 ZNF584 ENSG00000232098 ZNF324B ZNF446 AC012313.7 ZBTB45 CHMP2A UBE2M ENSG00000267858 MZF1 RPL23AP79 ENSG00000286104 FAM110C SH3YL1 ACP1 LOC105373346 TMEM18
TMEM18-DT AC092159.3 ENSG00000223751 LINC01115 SNTG2 SNTG2-AS1 PXDN EIPR1 TRAPPC12 ADI1 LOC124907725 RNASEH1 RNASEH1-DT ENSG00000286905 COLEC11 ENSG00000289136 ENSG00000236008 ID2 AC093904.4 ITGB1BP1 CPSF3 IAH1 ADAM17 ENSG00000271855 YWHAQ
RNU4-73P ENSG00000243491 TAF1B ENSG00000289033 KLF11 RRM2 HPCAL1 LOC101929691 ODC1 ENSG00000257135 ATP6V1C2 PDIA6 FLJ33534 CIMIP5 SLC66A3 ROCK2 E2F6 ENSG00000239899 LPIN1 MIR4262 NBAS MYCN MYCNOS RAD51AP2 SMC6
GEN1 LINC01376 MIR4757 LAPTM4A ENSG00000223734 SDC1 PUM2 GDF7 ENSG00000224361 AC009242.1 ATAD2B UBXN2A ENSG00000234946 WDCP FKBP1B SF3B6 FAM228B TP53I3 PFN4 ENSG00000276087 ITSN2 NCOA1 CENPO PTRHD1 ADCY3
DNAJC27 DNAJC27-AS1 EFR3B ASXL2 KIF3C GAREM2 HADHA HADHB SELENOI ADGRF3 DRC1 OTOF CENPA DPYSL5 TMEM214 AGBL5-AS1 OST4 KHK TCF23 ENSG00000236099 TRIM54 MPV17 GTF3C2 GTF3C2-AS2 EIF2B4
SNX17 ZNF513 PPM1G NRBP1 FNDC4 LINC01460 LOC105374378 BABAM2 RBKS FOSL2 ENSG00000227938 AC074011.1 RNA5SP89 PPP1CB LOC100505774 TRMT61B WDR43 CLIP4 ALK LBH LCLAT1 GALNT14 XDH MEMO1 SLC30A6
SLC30A6-DT LTBP1 MIR4430 CRIM1 FEZ2 STRN HEATR5B GPATCH11 EIF2AK2 SULT6B1 NDUFAF7 CEBPZ PRKD3 PRKD3-DT QPCT ENSG00000285925 CDC42EP3 RMDN2 RNU6-951P ATL2 LINC02613 HNRNPLL SRSF7 GEMIN6 MAP4K3
MAP4K3-DT TMEM178A PKDCC MTA3 KCNG3 LINC01819 AC010883.3 ZFP36L2 DYNC2LI1 LRPPRC ENSG00000288707 PPM1B ENSG00000273106 ENSG00000285542 LINC01833 ENSG00000274547 ENSG00000276670 SIX2 AC093833.1 AC009236.2 PRKCE ENSG00000228481 EPAS1 RHOQ ATP6V1E2
PIGF CRIPT SOCS5 ENSG00000222005 AC093732.1 CALM2 ENSG00000273269 EPCAM MSH2 MSH6 FBXO11 LOC100506235 FOXN2 PPP1R21 ENSG00000272663 STON1-GTF2A1L STON1 ENSG00000239995 ERLEC1 ENSG00000115239 ACYP2 ENSG00000289065 CIMIP6 SPTBN1 ENSG00000228108
EML6 RTN4 ENSG00000227799 MTIF2 CCDC88A CFAP36 PPP4R3B-DT PPP4R3B CCDC85A LOC100129434 FANCL AC007250.1 BCL11A ENSG00000271707 PAPOLG REL REL-DT PUS10 PEX13 SANBR USP34 USP34-DT XPO1 LOC100422418 RNU6-1145P
LOC107985767 ENSG00000289855 FAM161A ENSG00000289247 CCT4 B3GNT2 TMEM17 EHBP1 OTX1 MDH1 WDPCP UGP2 ENSG00000289943 VPS54 LGALSL ENSG00000223935 AFTPH ENSG00000260101 LINC02579 ENSG00000226756 SERTAD2 ENSG00000288986 AC007880.1 SLC1A4 RAB1A
ACTR2 ENSG00000273763 LOC105369167 VTRNA2-2P AC007389.5 ENSG00000226819 LINC01829 C1D PPP3R1 AC017083.1 APLF FBXO48 ARHGAP25 ANTXR1 GFPT1 ANXA4 MXD1 PCBP1 PCBP1-AS1 C2orf42 PCYOX1 TIMCC AC022201.2 TGFA ADD2
VAX2 ENSG00000277764 TEX261 LOC105374796 ENSG00000258881 NAGK AC007881.3 MCEE MPHOSPH10 PAIP2B EMX1 RAB11FIP5 AC010913.1 SMYD5 FBXO41 ALMS1 ENSG00000285068 DGUOK DGUOK-AS1 TET3 BOLA3 BOLA3-DT MOB1A DCTN1 ENSG00000234521
WDR54 ENSG00000159239 C2orf81 RTKN WBP1 TTC31 CCDC142 LBX2 LBX2-AS1 AC005041.3 PCGF1 DOK1 LOXL3 SEMA4F LOC102724497 HK2 HK2-DT POLE4 TACR1 EVA1A ENSG00000230477 ENSG00000186854 TMSB10 TCF7L1 CAPG
SH2D6 AC062037.3 MAT2A PARTICL GGCX VAMP8 RNF181 ENSG00000288858 TMEM150A USP39 C2orf68 SFTPB ST3GAL5 ENSG00000232504 REEP1 KDM3A CHMP3 RNF103 RMND5A RNF103-CHMP3 CD8A ENSG00000266931 ANAPC1P2 AC092651.3 RNU2-63P
LOC105374852 KRCC1 EIF2AK3 RPIA ANKRD36BP2 ENSG00000291142 ENSG00000287362 ZNF892 ENSG00000289370 KCNIP3 ANKRD36C ADRA2B STARD7 ENSG00000204685 TMEM127 CIAO1 AC021188.1 NCAPH LOC105373496 KANSL3 CNNM4 CNNM3 ENSG00000289135 ANKRD23 FAM178B
AC092636.1 GPAT2P2 ANKRD36 COX5B TMEM131 VWA3B UNC50 COA5 CRACDL TSGA10 AC079447.1 C2orf15 LIPT1 ENSG00000273155 MITD1 MRPL30 REV1 AFF3 LONRF2 PDCL3 NPAS2 ENSG00000289077 TBC1D8-AS1 CNOT11 CREG2
MAP4K4 IL18R1 SLC9A2 AC011593.1 ENSG00000233639 POU3F3 AC018730.1 LINC01159 MRPS9-AS1 ROSSALIND ENSG00000235319 TGFBRAP1 AC108058.1 NCK2 ST6GAL2 SULT1C2 GCC2 RANBP2 SH3RF3 SEPTIN10 SOWAHC NPHP1 MTLN ACOXL BCL2L11
MERTK TMEM87B ZC3H6 TTL SLC20A1 ENSG00000237753 CKAP2L ENSG00000234174 PAX8-AS1 PAX8 ENSG00000225398 ENSG00000287165 WASH2P ACTR3 ACTR3-AS1 AC110769.2 INSIG2 ENSG00000226856 EN1 C1QL2 RN7SL468P STEAP3 TMEM37 CFAP221 TMEM177
PTPN4 TMEM185B RALB INHBB LINC01101 AC073257.2 RNU4ATAC ENSG00000265451 CLASP1 NIFK-AS1 NIFK TSN LINC01823 AC023347.1 ENSG00000290113 AC012508.1 AC012508.2 LOC105373604 ERCC3 AC068282.1 MAP3K2 MAP3K2-DT AC068282.2 AC010976.1 IWS1
MYO7B LIMS2 GPR17 AMMECR1L SAP130 HS6ST1 CCDC74B SMPD4 MZT2B GPR148 AMER3 LOC124907890 ARHGEF4 ARHGEF4-AS1 FAM168B PLEKHB2 SMPD4BP MZT2A CCDC74A LINC03124 LOC100859919 ENSG00000226886 GPR39 LYPD1 NCKAP5-AS2
RN7SKP154 MGAT5 TMEM163 CCNT2 ENSG00000224043 RAB3GAP1 R3HDM1 ZRANB3 MCM6 DARS1 DARS1-AS1 CXCR4 THSD7B SPOPL ENSG00000228043 NXPH2 QTMAN ZEB2 ACVR2A ORC4 MBD5 EPC2 LYPD6 RBM43 NMI
RIF1 ARL5A CACNB4 AC079790.1 STAM2 AC079790.2 FMNL2 ARL6IP6 PRPF40A RPRM GALNT13 NR4A2 GPD2 AC096589.1 ACVR1C ACVR1 PKP4 CCDC148 PKP4-AS1 TANC1 WDSUB1 BAZ2B-AS1 MARCHF7 AC009961.1 LINC02478
RBMS1 TANK ENSG00000224467 MTNAP1P1 DPP4 ENSG00000230918 GCA GRB14 COBLL1 AC019197.1 TTC21B SCN9A SCN7A STK39 CERS6 SPC25 LRP2 BBS5 ENSG00000251569 FASTKD1 PPIG SSB UBR3 ENSG00000234350 SP5
LINC01124 GAD1 AC007405.2 GORASP2 TLK1 DCAF17 METTL8 CYBRD1 SLC25A12 HAT1 DLX2 DLX2-DT ITGA6 PDK1 ENSG00000225205 MAP3K20 SP3 ENSG00000289296 OLA1 ENSG00000280414 GPR155 ENSG00000226853 WIPF1-AS1 CHN1 ATF2
MIR933 AC096649.1 ATP5MC3 LNPK HOXD13 HOXD11 HOXD8 ENSG00000237380 ENSG00000226363 HOXD1 HAGLR MIR7704 MTX2 LINC01116 LINC01117 HNRNPA3 AC079305.3 MIR4444-1 MIR3128 NFE2L2 AC079305.1 AC019080.5 AGPS AGPS-DT OSBPL6
PRKRA PJVK PLEKHA3 MIR1258 CWC22 ITGA4 CERKL NEUROD1 ENSG00000234595 ITPRID2 ENSG00000260742 DNAJC10 NCKAP1 NUP35 ZNF804A ZC3H15 ITGAV FAM171B ZSWIM2 GULP1 WDR75 ENSG00000288866 PMS1 ORMDL1 HIBCH
INPP1 MFSD6 NEMP2 NEMP2-DT NAB1 AC006460.2 GLS AC005540.1 STAT1 MYO1B MYO1B-AS1 NABP1 ENSG00000288900 SLC39A10 PGAP1 HSPE1 HSPD1 MARS2 SATB2 SPATS2L KCTD18 SGO2 BZW1 BZW1-AS1 CLK1
RNU6-312P NIF3L1 PPIL3 NDUFB3 HYCC2 CFLAR CASP8 STRADB TRAK2 TMEM237 AC007279.2 ALS2 FZD7 AC069148.1 AC079354.3 NOP58 AC064836.3 FAM117B NBEAL1 CYP20A1 ENSG00000289294 ABI2 AC080075.1 RAPH1 PARD3B
ENSG00000227946 ZDBF2 KLF7 CREB1 ENSG00000223725 METTL21A CCNYL1 FZD5 PTH2R AC109824.1 UNC80 KANSL1L AC006994.2 LANCL1 ERBB4 IKZF2 SPAG16 ENSG00000196096 BARD1 SNHG31 ATIC AC092844.1 MARCHF4 IGFBP2 ENSG00000233143
TNS1 TNS1-AS1 ENSG00000291236 ARPC2 AAMP PNKD TMBIM1 CTDSP1 AC021016.3 USP37 CNOT9 BCS1L ZNF142 PRKAG3 WNT10A LOC124906119 FEV MIR375 CFAP65-AS1 ZFAND2B ABCB6 TUBA4B TUBA4A DNAJB2 PTPRN
ENSG00000232789 DNPEP DNPEP-AS1 DES AC053503.4 ENSG00000280323 SPEG GMPPA AC053503.5 ASIC4 CHPF TMEM198 INHA OBSL1 STK11IP SLC4A3 LOC105373888 ENSG00000231802 SGPP2 FARSB ACSL3 AP1S3 WDFY1 ENSG00000286239 SERPINE2
CUL3 DOCK10 IRS1 AC010735.2 COL4A4 COL4A3 MFF MFF-DT AGFG1 MIR5703 SLC19A3 LOC124907995 TRIP12 FBXO36 CAB39 ITM2C GCSIR ENSG00000230385 NUCLEOLIN PTMA COPS7B PDE6D NPPC DIS3L2 ECEL1P2
ECEL1 CHRNG EIF4E2 TIGD1 MIR5001 ENSG00000237126 EFHD1 GIGYF2 SNORC NGEF NEU2 ATG16L1 USP40 ARL4C SH3BP4 AC114814.1 GBX2 GBX2-AS1 COL6A3 AC112721.2 RAB17-DT RAMP1 ERFE PER2 ENSG00000283635
IFT54 ASB1 TWIST2 HDAC4 HDAC4-AS1 NDUFA10 COPS9 GPC1 ANKMY1 DUSP28 CAPN10 CAPN10-DT GPR35 KIF1A AGXT TANAR SNED1 AC093585.1 MTERF4 ENSG00000289253 PPP1R7 PASK ANO7 HDLBP SEPTIN2
FARP2 LOC105373973 STK25 ENSG00000289555 BOK LOC105373974 ING5 AC114730.2 ENSG00000215023 ENSG00000235151 PDCD1 ENSG00000233806 LINC03100 ENSG00000291147 DEFB128 AL034548.1 C20orf96 ZCCHC3 SOX12 NRSN2-AS1 NRSN2 TRIB3 CSNK2A1 SRXN1 SCRT2
ENSG00000270299 FAM110A TMEM74B RAD21L1 SNPH SDCBP2 SDCBP2-AS1 NSFL1C SIRPA AL117335.1 PDYN-AS1 STK35 ENSG00000226644 ENSG00000286022 AL121899.4 SNRPB TMC2 NOP56 MIR1292 IDH3B ENSG00000228293 ENSG00000241690 C20orf141 PCED1A VPS16
PTPRA MRPS26 LZTS3 ENSG00000289183 ITPA ENSG00000289494 DNAAF9 ENSG00000288577 ATRN CDC25B ENSG00000274949 AP5S1 MAVS PANK2 ENSG00000229539 AL031670.1 RNF24 SMOX ADRA1D PRNP AL133396.2 RASSF2 SLC23A2 TMEM230 PCNA
CDS2 GPCPD1 CHGB TRMT6 MCM8 ENSG00000286235 CRLS1 MCM8-AS1 TMX4 ENSG00000229766 ENSG00000182621 PLCB4 PAK5 ANKEF1 AL354824.1 SNAP25 SNAP25-AS1 MKKS AL050403.2 JAG1 BTBD3 ISM1 TASP1 ESF1 NDUFAF5
SEL1L2 MACROD2 FLRT3 KIF16B PCSK2 AL359511.3 BFSP1 DSTN SNX5 MGME1 AL160411.1 ZNF133 RBBP9 SMIM26 ENSG00000284776 DTD1 RNU6ATAC34P SLC24A3 AL136090.1 ENSG00000287430 RIN2 AL121761.1 CFAP61 CRNKL1 ENSG00000280229
INSM1 KIZ XRN2 AL117332.1 NKX2-4 LOC105372558 NKX2-2 BBLNP1 LOC284788 FOXA2 THBD NXT1 LINC01431 CST3 CST5 ENSG00000236168 SYNDIG1 ACSS1 ENTPD6 PYGB AL121772.3 ABHD12 GINS1 NINL NANP
ZNF337-AS1 ZNF337 ENSG00000226465 LOC107985433 FRG1BP HM13-AS1 MIR3193 BCL2L1 MYLK2 FOXS1 TTLL9 DUSP15 XKR7 CCM2L TM9SF4 TSPY26P POFUT1 PLAGL2 KIF3B ENSG00000287850 ASXL1 NOL4L COMMD7 ENSG00000285382 DNMT3B
MAPRE1 PUDPP3 BPIFB3 CDK5RAP1 ENSG00000288878 SNTA1 CBFA2T2 NECAB3 AL121906.1 PXMP4 ZNF341 LOC124904890 RPL31P2 CHMP4B ZNF341-AS1 RALY RALY-AS1 AHCY ITCH ENSG00000289720 DYNLRB1 PIGU GGT7 MYH7B GSS
EDEM2 MMP24 ENSG00000279253 MMP24OS ENSG00000235214 EIF6 SACK1C GDF5 CEP250 ERGIC3 FER1L4 CPNE1 RBM12 ROMO1 NFS1 RBM39 ENSG00000289872 PHF20 AL035420.1 NORAD EPB41L1 DLGAP4 MYL9 TGIF2 TGIF2-RAB5IF
RAB5IF SAMHD1 RBL1 AL136172.1 MANBAL SRC AL109614.1 CTNNBL1 VSTM2L TTI1 RPRD1B TGM2 SNHG11 RALGAPB ARHGAP40 SLC32A1 PPP1R16B DHX35 ENSG00000261431 AL023803.3 AL009050.1 MAFB TOP1 PLCG1 PLCG1-AS1
ZHX3 LPIN3 EMILIN3 CHD6 SRSF6 ENSG00000288000 L3MBTL1 MYBL2 TOX2 OSER1 OSER1-DT MIR3646 TTPAL PKIG ADA RIMS4 YWHAB AL008725.1 PABPC1L TOMM34 STK4 STK4-DT ENSG00000283142 LOC101929863 SDC4
